CCU codon-amino acid adaptor activity
Nakaseomyces glabratus CBS 138, Gene Ontology annotations

A triplet codon-amino acid adaptor activity that recognizes a CCU codon.

Identifier: GO:0033421
Synonyms: CCT codon-amino acid adaptor activity
Parent terms: is a triplet codon-amino acid adaptor activity
Aspect: molecular function
Evidence codes: ISM sequence model

Genes annotated directly (1):
- tP(AGG)1 (tRNA-Pro): enables, ISM PMID:9023104
